# regulation of TORC1 signaling

Organism: Schizosaccharomyces pombe
Source: Gene Ontology annotations
Aspect: biological process
Evidence codes: IC inferred by curator; IMP mutant phenotype; ISO sequence orthology

Any process that modulates the frequency, rate or extent of TORC1 signaling.

Genes annotated directly (6):
- lam2 (guanyl-nucleotide exchange factor Lam2): involved in, IMP PMID:29199950
- lam4 (Ragulator-Rag complex subunit Lam4): involved in, IMP PMID:29199950
- lam3 (Ragulator complex subunit Lam3): involved in, IMP PMID:29199950
- ppe1 (serine/threonine protein phosphatase PP6 catalytic subunit Ppe1): involved in, ISO
- tap42 (TAP42-like family protein): involved in, ISO
- lam1 (Ragulator-Rag complex subunit Lam1): involved in, IC

Further genes annotated to more specific terms (33):
- ade3 (phosphoribosylformylglycinamidine synthase Ade3)
- bhd1 (folliculin bhd1)
- ckk2 (calcium/calmodulin-dependent (CaMKK) protein kinase kinase Ckk2/Ppk34)
- ecl1 (extender of chronological lifespan protein Ecl1)
- ecl2 (protein Ecl2)
- ecl3 (protein Ecl3)
- fil1 (zf-GATA type transcription factor)
- fnp1 (folliculin complex subunit fnp1)
- gcn2 (eIF2 alpha kinase Gcn2)
- gcn3 (translation initiation factor eIF2B alpha subunit Gcn3)
- gtr1 (Gtr1/RagA G protein Gtr1)
- gtr2 (RagC/D GTPase Gtr2)
- iml1 (GATOR1-SEACIT GTPase activating complex subunit Iml1)
- npr2 (Npr2/3 complex subunit Npr2)
- npr3 (Npr2/3 complex subunit Npr3)
- pib2 (zf-FYVE type zinc finger protein and glutamine sensor Pib2)
- ppk32 (serine/threonine protein kinase Ppk32)
- psr1 (NLI-interacting factor-like phosphatase Psr1)
- ptr2 (PTR family peptide transporter)
- rhb1 (Rheb GTPase Rhb1)
- sea2 (SEACAT complex subunit Sea2)
- sea3 (SEA complex subunit Sea3)
- sea4 (GATOR2-SEACAT complex ubiquitin-protein ligase E3 subunit Sea4)
- sec13 (GATOR2-SEACAT complex/COPII-coated vesicle component/nuclear pore outer ring WD repeat protein Sec13)
- seh1 (GATOR2-SEACAT complex WD repeat subunit Seh1)
- SPOM_SPAC18B11.11 (GTPase-activating protein)
- ssp1 (calcium/calmodulin-dependent (CaMKK) protein kinase Ssp1)
- ssp2 (AMP-activated serine/threonine-protein kinase catalytic subunit Ssp2)
- tip41 (TIP41 type 2a phosphatase regulator Tip41)
- tsc1 (Rheb GAP, hamartin Tsc1)
- tsc2 (Rheb GAP, tuberin Tsc2)
- vam6 (guanyl-nucleotide exchange factor Vam6)
- ypt71 (GTPase Ypt71)

Identifier: GO:1903432
Synonyms: regulation of TORC1 signal transduction
Parent terms: is a regulation of TOR signaling
Regulates: regulates TORC1 signaling
Child terms with annotated genes: negative regulation of TORC1 signaling (31); positive regulation of TORC1 signaling (13)
